Organism: Mus musculus
Source: Alliance of Genome Resources curated wild-type expression
Aspect: anatomical structure

Genes expressed here (28):
- Bdh2 (3-hydroxybutyrate dehydrogenase, type 2): (TS28, RNA in situ) PMID:21386911
- Pter (phosphotriesterase related): (TS28, RNA in situ) PMID:21386911
- Slc23a1 (solute carrier family 23 (nucleobase transporters), member 1): (TS28, RNA in situ) PMID:21386911
- Cryl1 (crystallin, lambda 1): (TS28, RNA in situ) PMID:21386911
- Fbp1 (fructose bisphosphatase 1): (TS28, RNA in situ) PMID:21386911
- Acsm1 (acyl-CoA synthetase medium-chain family member 1): (TS28, RNA in situ) PMID:21386911
- Fmo2 (flavin containing monooxygenase 2): (TS28, RNA in situ) PMID:21386911
- Slc60a2a (solute carrier family 60 member 2A): (TS28, RNA in situ) PMID:21386911
- Apom (apolipoprotein M): (TS28, RNA in situ) PMID:21386911
- Ugt2b37 (UDP glucuronosyltransferase 2 family, polypeptide B37): (TS28, RNA in situ) PMID:21386911
- Ttr (transthyretin): (TS28, RNA in situ) PMID:21386911
- Glyctk (glycerate kinase): (TS28, RNA in situ) PMID:21386911
- Slc3a1 (solute carrier family 3, member 1): (TS28, RNA in situ) PMID:21386911
- Pipox (pipecolic acid oxidase): (TS28, RNA in situ) PMID:21386911
- 0610005C13Rik (RIKEN cDNA 0610005C13 gene): (TS28, RNA in situ) PMID:21386911
- Ptpn12 (protein tyrosine phosphatase, non-receptor type 12): (TS28, immunohistochemistry) PMID:11832424
- Napsa (napsin A aspartic peptidase): (TS28, RNA in situ) PMID:21386911; (TS28, RNA in situ) PMID:11575428
- Slc27a2 (solute carrier family 27 (fatty acid transporter), member 2): (TS28, RNA in situ) PMID:21386911
- Slc6a20b (solute carrier family 6 (neurotransmitter transporter), member 20B): (TS28, RNA in situ) PMID:21386911
- Bax (BCL2-associated X protein): (TS27, immunohistochemistry) PMID:22389723; (TS28, immunohistochemistry) PMID:22389723; 1 more
- Bcl2 (B cell leukemia/lymphoma 2): (TS25, immunohistochemistry) PMID:22389723; (TS28, immunohistochemistry) PMID:22389723; 1 more
- Sord (sorbitol dehydrogenase): (TS28, RNA in situ) PMID:21386911
- Tmt1b (thiol methyltransferase 1B): (TS28, RNA in situ) PMID:21386911
- Slc6a13 (solute carrier family 6 (neurotransmitter transporter, GABA), member 13): (TS28, RNA in situ) PMID:21386911
- Gk (glycerol kinase): (TS28, RNA in situ) PMID:21386911
- Aldh1l1 (aldehyde dehydrogenase 1 family, member L1): (TS28, RNA in situ) PMID:21386911
- Cgref1 (cell growth regulator with EF hand domain 1): (TS28, RNA in situ) PMID:21386911
- Tcn2 (transcobalamin 2): (TS28, RNA in situ) PMID:21386911

Further genes annotated to more specific terms (128):
Aadac Aadat Aard Acadm Acat2 Ace Ace2 Acox1 Acox2 Actc1 Adh1 Adk Afm Afp Aggf1 Agt Akr1c6 Aktip Aldob Anapc11 Anpep Aqp1 Aqp11 Ass1 C130073F10Rik
C1qtnf3 Casr Ccdc198 Cldn2 Cldn6 Clrn3 Cyp2j5 Cyp2j6 Cyp7b1 Dld Dlst Eci2 Enpp2 Entpd5 Fggy Foxj2 Fxyd2 Gclc Gcm1 Gcnt1 Glul Gm2a Gpx6 Gss Gsta1
Gsta4 Hhex Hnf1b Hnf4a Hoxa13 Hpgd Hsd3b5 Idh1 Igsf5 Irx1 Irx2 Irx3 Itga7 Kcnj15 Kcnj16 Krt8 Lef1 Lig1 Lrp2 Mecom Mmrn1 Ndel1 Neurod4 Nr1h4 Nudt19
Pdha1 Plau Pole3 Por Ppm1l Prdx5 Preb Prnp Rorc Rsf1 Sdhd Slc12a8 Slc13a1 Slc13a3 Slc17a3 Slc18a1 Slc19a1 Slc22a12 Slc22a13 Slc22a19 Slc22a2 Slc22a6 Slc22a8 Slc2a5 Slc34a1
Slc35a3 Slc39a8 Slc43a2 Slc47a1 Slc4a11 Slc5a1 Slc67a1 Slc6a15 Slc6a18 Slc6a19 Slc7a13 Slc7a9 Slc9a8 Slco1a1 Slco1a6 Slco4c1 Snrpa1 Sorl1 Stxbp2 Syne4 Tfap2b Tmem176a Tnnc1 Ugt1a10 Ugt1a2
Vil1 Vill Zfp91

Structure: proximal straight tubule
Identifier: EMAPA:38195
Parent terms: is a renal tubule
Child terms with annotated genes: proximal straight tubule, outer medullary portion (127); proximal straight tubule, cortical portion (81); proximal straight tubule of outer stripe of outer medulla (69)
